# fructose catabolic process

Organism: Rattus norvegicus
Source: Gene Ontology annotations
Aspect: biological process
Evidence codes: ISO sequence orthology

The chemical reactions and pathways resulting in the breakdown of fructose, the ketohexose arabino-2-hexulose.

Genes annotated directly: involved in, ISO (5):
Aldh1a1, Aldob, Glyctk, Khk, Tkfc

Identifier: GO:0006001
Synonyms: fructose breakdown; fructose catabolism; fructose degradation
Parent terms: is a fructose metabolic process; is a hexose catabolic process
